Organism: Homo sapiens
Source: Human Phenotype Ontology gene annotations

Genes with this phenotype in their diseases (1):
- ADSS1 (adenylosuccinate synthase 1): Adenylosuccinate synthetase-like 1-related distal myopathy (ORPHA:482601, frequent)

Phenotype: Fatigable weakness of chewing muscles
A type of weakness of the muscles involved in chewing that occurs after a muscle group is used and lessens if the muscle group has some rest. That is, there is diminution of strength with repetitive muscle actions.
Identifier: HP:0030193
Parent terms: is a Fatigable weakness of bulbar muscles
